# TEX14 (testis expressed 14, intercellular bridge forming factor)

Organism: Homo sapiens
Source: KEA3, mentha library
Content: binding partners from mentha

Interacting proteins (6):
- CEP55 (centrosomal protein 55)
- DDIT4L (DNA damage inducible transcript 4 like)
- LHX3 (LIM homeobox 3)
- LMO4 (LIM domain only 4)
- REST (RE1 silencing transcription factor)
- TEX14 (testis expressed 14, intercellular bridge forming factor)
